Organism: Homo sapiens
Source: ChEA3 tissue library, ovary
Content: genes co-expressed with the factor in samples of this tissue

Co-expressed genes (300):
DLX1, SIX1, BAGE5, ARMC9, DLX2, TEX15, PAX9, RP11-578F21.10, HGF, RBM17P4, RP11-666A1.4, RP11-206L10.17, SYPL2, TBX1, TWIST1, SGCZ, RP11-746M1.2, ARF4P4, CH17-248H7.2, PWWP2AP1, PGPEP1L, NAP1L3, CTC-338M12.13, SOCS2, RNASEH1P1,
DPPA3P3, AC055876.1, RIPPLY2, MSX2P1, CALML6, RP11-1252D15.1, RP11-746P2.5, MAB21L2, AC104451.2, SHC1, FERMT2, TRBV26OR9-2, ID3, RP11-485O14.1, UBE2Q2P11, LHX8, CDC50B, AC136616.1, MED15P4, RP11-589M4.4, RP11-12A20.12, STARD4, CXADRP3, SATB1, SOX8,
EPOP, NR2F1, SEPTIN14P8, RP11-669B18.1, MREGP1, RP11-776K3.1, MEIOB, AC006026.9, PLPP7, LTK, TBX10, CALHM4, ITPKA, DDX43P3, AC018696.1, EVA1B, RP11-323I15.3, NF1P8, ANO3, CTD-2160D9.1, RPS26P4, RDH10, RP11-17M15.2, CDC42EP5, RPS26P34,
FBP2, CTA-714B7.4, LBX1, PLPPR3, AC009477.7, RBPMS2, MRPS36P2, RP11-348H3.4, NES, GJA1, CTD-2126E3.5, DUX4L37, LA16C-2F2.5, RP11-326C3.16, CPT1C, CH17-232I21.1, RP11-756P10.1, NCAM2, RP11-746P2.3, CCDC8, GNG8, PRSS51, ATP8B2, HTR1F, SPRY2,
JAM3, RSAD1, HES6, DIRAS1, ARMCX2, CRACR2B, ZDHHC20P1, ISL2, RP11-671M22.4, IGF2BP1, KCNQ2, CIMAP1D, HMGB3P18, METAP1D, FOXN4, RP11-340E6.1, LONRF2P2, ZNRF2P1, RP11-368M16.9, PBX3, RP11-404K5.1, PCOLCE, EMP1, FAM156A, GLI1,
RP11-1134I14.4, HNRNPA1P31, HOXB9, RP11-1042B17.2, RP11-263C16.2, EFR3B, RPL12P42, RP13-766D20.1, ZBTB5, DUX4L50, CTC-260E6.2, VMO1, ANKRD34A, BANF1P2, EME2, FZD8, BRD2, CFH, LTBP4, HNRNPABP1, RP11-91K8.2, CXXC4, SLC6A10P, KAZALD1, PWP2,
TIMP1, SCML2, CBARP, FOXO1B, RP11-12A20.13, TERF1P2, RP11-846F4.11, CHD1L, SAPCD2, PTH2, ADAM11, RP11-274E7.2, RP11-536C10.9, RP11-777B9.4, GATA2, SSBP4, RP11-763B22.11, RBM17P1, MTND4P24, RP11-815J4.7, DKKL1, HOXC10, AC243734.1, AC016629.7, MMRN1,
RP11-80H5.5, STK40, LL0XNC01-240C2.1, CBX8, TTLL3, CCND2, NME4, RP11-927P21.4, RP11-459D22.1, RP11-490D19.8, PNKP, MAP3K14, KREMEN2, CBX6, HOXC6, RP11-328P23.2, GFY, AL355480.4, FGD1, CTD-2021A8.3, MSRB3, RP11-494O16.3, RPL23AP60, PFN4, GNPNAT1,
AC010525.5, C19orf81, TYRP1, PFN1P4, RP11-22B23.2, PPP1R9B, CNNM1, DDX39B, LINC00265-3P, HMGB1P29, CTD-2021A8.2, KB-1125A3.10, FAM27B, HBZ, HOXB5, WDR55, SRRT, SELENON, RNASEH1P2, HOXB6, MAPK12, PGBDF, RP11-157L3.10, RP11-810K23.10, HBQ1,
DPYSL4, RSU1, RP11-1112G13.3, APLP1, RNFT1P3, UBTFL10, TMEM89, LENG8, RP11-405L18.4, RP11-475I24.9, PREB, PRSS3P4, RP11-834C11.12, DDR2, ITPRIPL1, ELOVL4, PABPC1L, FHL3, ZCCHC3, SLC29A2, CDRT15, UQCRFS1P3, RPS21P1, LIN28B, ROBO1,
UCK2, UTF1, ISYNA1, CDK2AP2P3, COL5A2, IGLV5-52, PLA2G3, HTR2B, AC092013.1, SLC5A6, DDX42, FOXL2, OR4K7P, ARPC4-TTLL3, COX7BP1, RP11-649E7.8, SHISA7, RPSAP72, DUS1L, BAHCC1, MAFA, C2CD4C, NAB2, COLGALT2, CTA-246H3.11,
RP11-356O22.4, POGLUT3, KRTAP7-1, RP11-632K20.8, PTCH1, SRSF2, SNRPGP4, PDIA3P2, RP11-810K23.9, CCNL2, RPL23AP84, AC004383.3, RTN4, LRWD1, MAGOH2P, RP11-110I1.5, DLG4, Z69890.1, HMG20B, UGT3A2, RSL24D1P3, H1-7, GTF2IP22, MSTO2P, RAB34

Transcription factor: TBX2 (T-box transcription factor 2)
